Organism: Danio rerio
Source: Gene Ontology annotations
Aspect: molecular function
Evidence codes: IBA biological aspect of ancestor; IEA electronic annotation; ISS sequence or structural similarity

Genes annotated directly (8):
- mt-nd1: enables, IEA; ISS
- mt-nd2: enables, IEA; ISS; IBA
- mt-nd3: enables, IEA; ISS; IBA
- mt-nd4: enables, IEA; ISS
- mt-nd5: enables, IEA; ISS
- ndufs2: contributes to, IBA | enables, IEA
- ndufs7: enables, IEA; IBA
- ndufs8b: enables, IEA

GO term: NADH dehydrogenase (ubiquinone) activity
Catalysis of the reaction: NADH + ubiquinone + 5 H+(in) = NAD+ + ubiquinol + 4 H+(out).
Identifier: GO:0008137
Synonyms: ubiquinone reductase activity
Parent terms: is a NADH dehydrogenase activity; is a electron transfer activity; is a proton transmembrane transporter activity; is a oxidoreduction-driven active transmembrane transporter activity; is a oxidoreductase activity, acting on NAD(P)H, quinone or similar compound as acceptor; is a active monoatomic ion transmembrane transporter activity
